Organism: Homo sapiens
Source: Harmonizome dataset DisGeNET Gene-Disease Associations
Set type: disease
Association: gene-disease associations curated from genetic association studies
Measurement: genetic association by data aggregation from genome-wide association and other genetic association studies

Genes (182):
IL1B SQSTM1 GDE1 DCSTAMP TARDBP TNF GEMIN4 KHDRBS1 VCP KEAP1 PTH FSIP2 AAAS CASP8AP2 CAMP FBLIM1 PTHLH PSMD2 DMD POSTN TWIST1 PAPPA FOS XRCC1 ARID2
TLR6 ATG16L1 SMUG1 MUC1 PIGN STMP1 FGF2 SLCO6A1 CALCA ACKR3 DCTN4 GCG APEX1 NUP62 ADRA1A PIP ADRA2B TAF2 IL1R1 ATG5 MFAP1 IGFALS ACP5 GJA1 NUP205
TIA1 APRT MAPK1 MBL2 SMURF1 ACAD8 FOXA1 CFDP1 NEU1 ZNF687 IGF1 SOCS1 DNAH8 INPP5D H3-3B PML FGF23 NFKB2 SLC25A43 IL10 IL27 MAS1 BRCA2 HNRNPA2B1 EGF
ESR1 SMAD6 NLRP3 WASHC5 SPP1 NOS3 CRP CSF1 SOST BGLAP BCAR1 PABPN1 GRP AR UCMA CXCR6 TUBA1A KMT2C ATG7 CEACAM5 GOLGA6A CTNND1 NOS2 DKK1 GHR
CDKAL1 TNFSF11 KRT8 TUBA1B IL17A IL17D DMP1 CASR IL1A NFE2L2 TLR1 ERBB2 VAV3 FKBP5 GADL1 C9orf72 H3-3A IL11 CXCL8 CEBPB BEST1 EPHB2 QPCT GH1 GSTK1
TLR4 TNFRSF11B BRS3 CTSB KRT7 ACTA1 IL6ST RIN3 MYDGF LPAR2 EIF4G2 NFAM1 PRTN3 GLI3 SSTR4 IL3 HNRNPA1 GPR42 TNFRSF11A FKBP4 CALR TAF12 CSE1L IAPP CTNNB1
GABPA BIRC6 DPYS AZIN2 CSF2 NR1H2 VDR EDNRA GREM1 TRIM37 TRIP6 MTOR ABCB1 SOD1 MMP14 OPTN IL6 GNAS MMP9 ATF7 GNE APP PDPK1 CREB1 GTF2H1
TLR2 TP53 NEURL1 RUNX2 BCL2 COASY NOS1

Gene set: Osteitis
Link: https://www.disgenet.org/browser/0/1/0/C0016063
